Organism: Homo sapiens
Source: KEA3, Cheng.PPI library
Content: binding partners compiled by Cheng and colleagues

Interacting proteins (8):
- ABL1 (ABL proto-oncogene 1, non-receptor tyrosine kinase)
- ATXN1 (ataxin 1)
- ESS2 (ess-2 spliceosome associated protein)
- FYN (FYN proto-oncogene, Src family tyrosine kinase)
- SGK1 (serum/glucocorticoid regulated kinase 1)
- UBE2I (ubiquitin conjugating enzyme E2 I)
- WNK1 (WNK lysine deficient protein kinase 1)
- YWHAZ (tyrosine 3-monooxygenase/tryptophan 5-monooxygenase activation protein zeta)

Kinase: WNK2 (WNK lysine deficient protein kinase 2)
